Vici syndrome
Homo sapiens, GenCC gene-disease validity submissions

Identifier: MONDO:0009452

Genes (1):
- EPG5 (ectopic P-granules 5 autophagy tethering factor): strong (autosomal recessive, Ambry Genetics); definitive (autosomal recessive, Ambry Genetics); definitive (autosomal recessive, ClinGen) PMID:23222957 PMID:23674064; strong (autosomal recessive, Labcorp Genetics (formerly Invitae)) PMID:21965116 PMID:23222957; 3 more
